Organism: Mus musculus
Source: miEAA, miRWalk GO mature

microRNAs (1):
- mmu-miR-362-5p

microRNA set: GO0090330 regulation of platelet aggregation
